GO term: K48-linked deubiquitinase activity
Species: Nakaseomyces glabratus CBS 138
Database: Gene Ontology annotations
Description: Hydrolysis of a ubiquitin unit from a ubiquitinated protein linked via the Lys48 residue of ubiquitin.
Identifier: GO:1990380
Synonyms: K48-specific deubiquitinase activity; K48-specific deubiquitinating activity; Lys48-specific deubiquitinase activity
Parent terms: is a deubiquitinase activity
Aspect: molecular function
Evidence codes: IEA electronic annotation

Genes annotated directly (1):
- CAGL0H03289g: enables, IEA
